Organism: Homo sapiens
Source: Harmonizome dataset GeneRIF Biological Term Annotations
Set type: biological term
Association: gene-biological term associations from literature-supported statements describing functions of genes
Measurement: association by literature curation

Genes (21):
- PEX19 (peroxisomal biogenesis factor 19)
- STAT3 (signal transducer and activator of transcription 3)
- PDIA2 (protein disulfide isomerase family A member 2)
- TRIP12 (thyroid hormone receptor interactor 12)
- PHB1 (prohibitin 1)
- SUMF1 (sulfatase modifying factor 1)
- ID1 (inhibitor of DNA binding 1)
- HSPB1 (heat shock protein family B (small) member 1)
- ACTL6A (actin like 6A)
- WTIP (WT1 interacting protein)
- F2 (coagulation factor II, thrombin)
- AHR (aryl hydrocarbon receptor)
- ITGB1BP1 (integrin subunit beta 1 binding protein 1)
- AICDA (activation induced cytidine deaminase)
- ERP44 (endoplasmic reticulum protein 44)
- ECD (ecdysoneless cell cycle regulator)
- PTOV1 (PTOV1 extended AT-hook containing adaptor protein)
- SENP1 (SUMO specific peptidase 1)
- SQSTM1 (sequestosome 1)
- TERT (telomerase reverse transcriptase)
- LMAN1 (lectin, mannose binding 1)

Gene list: shuttles
